Organism: Homo sapiens
Source: miEAA, HMDD precursor

microRNAs (27):
- hsa-let-7a-5p
- hsa-let-7g
- hsa-mir-106a
- hsa-mir-106b
- hsa-mir-126
- hsa-mir-142
- hsa-mir-143
- hsa-mir-144
- hsa-mir-145
- hsa-mir-146a
- hsa-mir-150
- hsa-mir-155
- hsa-mir-193a
- hsa-mir-203a
- hsa-mir-206
- hsa-mir-21
- hsa-mir-221
- hsa-mir-223
- hsa-mir-23b
- hsa-mir-27b
- hsa-mir-29c
- hsa-mir-302e
- hsa-mir-34a
- hsa-mir-34b
- hsa-mir-375
- hsa-mir-452
- hsa-mir-615

microRNA set: Allergic Asthma
